Compound: Gyki-52466
Species: Homo sapiens
Database: DSigDB
Evidence: ChEMBL activity

Targets (4):
- CYP2C9 (cytochrome P450 family 2 subfamily C member 9): AC50 1258.93 nM; Potency 1258.9 nM
- CYP2C19 (cytochrome P450 family 2 subfamily C member 19): Potency 7943.3 nM; AC50 7943.28 nM
- EHMT2 (euchromatic histone lysine methyltransferase 2): Potency 7519.3 nM
- CYP3A4 (cytochrome P450 family 3 subfamily A member 4): AC50 5011.87 nM; AC50 12589.2 nM; Potency 5011.9 nM; Potency 12589.3 nM
